# DCAF13P3

Organism: Homo sapiens
Source: miEAA, NPInter mature

microRNAs (6):
- hsa-miR-149-3p
- hsa-miR-3064-3p
- hsa-miR-3529-5p
- hsa-miR-379-3p
- hsa-miR-4676-3p
- hsa-miR-6504-3p
